# Smooth muscle cells in Eye

Organism: Homo sapiens
Source: Enrichr library Descartes Cell Types and Tissue 2021
Set type: marker genes of a cell type
Resource: https://descartes.brotmanbaty.org/bbi/human-gene-expression-during-development/

Genes (135):
ABCB5, ACAP1, AMDHD2, AMZ2, ANKRD33, AP1S3, AP3M2, AP5Z1, ARFGAP2, ARHGAP6, ARID5B, ARTN, ASPA, BAIAP2L2, BMP5, BORCS7-ASMT, C11orf96, C12orf76, CABLES1, CBLN1, CCDC51, CCDC86, CCNYL3, CDH19, CDNF,
CDR1, CECR3, CITED1, COL24A1, COQ3, COX7A2P1, CPEB2, CRPPA-AS1, CRYL1, DEDD, DERL3, DLGAP1-AS1, DNAI3, ESR1, ETNK2, FAM157A, FAM53A, FOXRED2, FUZ, GINS2, GLMP, GPR132, GTF2IRD2P1, HERC2P4, HPSE2,
HSD17B7, ITPKB-IT1, KCNAB2, KIT, LAT, LINC00113, LINC00900, LRRC37A16P, LRRC47, LRRC56, MARF1, MED30, METTL9, MIPEPP3, MLANA, MME, MPZ, MYO5A, NAMA, NLE1, NPM1P27, NUDT16L1, OOEP-AS1, OPLAH, P2RX7,
PABIR1, PAMR1, PAX3, PFKFB1, PHETA1, PIGA, PKLR, PLXNB3, PNMA3, PPP1R36, PPP2R5A, PRKG2, PRORP, PYY2, RAB13, RAB38, RBM43P1, RN7SL2, RN7SL200P, RN7SL801P, RNU6-118P, SEC16B, SLC12A4, SLC22A20P, SLC35D2,
SLC5A10, SLC67A1, SNHG1, SNHG8, SNORA2, SNOU13, SPA17, SPATA9, SPIN4, SPRING1, SRRM2-AS1, STK32A, TCEA1, TESK1, TEX21P, TEX41, THAP5P1, TPCN2, TRPM6, TWNK, TYRP1, UAP1L1, UBA7, UNC119B, VMA21,
Y RNA, ZMYND12, ZMYND19, ZNF174, ZNF205, ZNF283, ZNF284, ZNF384, ZNF396, ZNF665
